Organism: Mus musculus
Source: Mouse Genome Informatics, Mammalian Phenotype annotations of single-gene genotypes

Genes whose perturbation gives this phenotype (2):
- Col8a1 (collagen, type VIII, alpha 1): Col8a1<tm1Bjro>/Col8a1<tm1Bjro> PMID:16051690
- Col8a2 (collagen, type VIII, alpha 2): Col8a2<tm1Bjro>/Col8a2<tm1Bjro> PMID:16051690; Col8a2<Aca23>/Col8a2<+> PMID:19578028; Col8a2<Aca23>/Col8a2<Aca23> PMID:19578028

Phenotype: decreased Descemet membrane thickness
reduced thickness of the transparent homogeneous acellular layer found between the substantia propria and the endothelial layer of the cornea
Identifier: MP:0031177
Synonyms: reduced Descemet membrane thickness; thin Descemet membrane; thinned Descemet membrane; thinning of Descemet membrane
Parent terms: is a abnormal Descemet membrane thickness
